# PMC3091413__F7

Organism: Homo sapiens
Source: Harmonizome dataset PFOCR Pathway Figure Associations 2024
Set type: pathway
Association: protein-pathway associations extracted from figures in published literature
Measurement: association by literature curation

Results of pathway prediction and network modeling showing interactions between genes containing SNPs associated with risk for breast cancer and genes involved in the Notch signaling and other biological pathways (Pathway Figure Optical Character Recognition, )

Genes (71):
- AR (androgen receptor)
- BAG1 (BAG cochaperone 1)
- BRCA1 (BRCA1 DNA repair associated)
- CASP2 (caspase 2)
- CASP3 (caspase 3)
- CASP7 (caspase 7)
- CASP9 (caspase 9)
- CCNA2 (cyclin A2)
- CCNE1 (cyclin E1)
- CCNH (cyclin H)
- CDK2 (cyclin dependent kinase 2)
- CDK7 (cyclin dependent kinase 7)
- CDK9 (cyclin dependent kinase 9)
- CDKN1B (cyclin dependent kinase inhibitor 1B)
- CDKN1C (cyclin dependent kinase inhibitor 1C)
- CFLAR (CASP8 and FADD like apoptosis regulator)
- CHD3 (chromodomain helicase DNA binding protein 3)
- CKS1B (CDC28 protein kinase regulatory subunit 1B)
- CREBBP (CREB binding lysine acetyltransferase)
- CUL1 (cullin 1)
- DLK2 (delta like non-canonical Notch ligand 2)
- DLL1 (delta like canonical Notch ligand 1)
- E2F1 (E2F transcription factor 1)
- EP300 (EP300 lysine acetyltransferase)
- FBXW7 (F-box and WD repeat domain containing 7)
- FGFR2 (fibroblast growth factor receptor 2)
- FKBP5 (FKBP prolyl isomerase 5)
- GPS2 (G protein pathway suppressor 2)
- GSK3B (glycogen synthase kinase 3 beta)
- GTF2H1 (general transcription factor IIH subunit 1)
- HDAC1 (histone deacetylase 1)
- HEY2 (hes related family bHLH transcription factor with YRPW motif 2)
- HIPK2 (homeodomain interacting protein kinase 2)
- HSPA4 (heat shock protein family A (Hsp70) member 4)
- IKBKB (inhibitor of nuclear factor kappa B kinase subunit beta)
- ITCH (itchy E3 ubiquitin protein ligase)
- JAG1 (jagged canonical Notch ligand 1)
- JAG2 (jagged canonical Notch ligand 2)
- MAP3K1 (mitogen-activated protein kinase kinase kinase 1)
- MAPK1 (mitogen-activated protein kinase 1)
- MAPK8 (mitogen-activated protein kinase 8)
- MTA1 (metastasis associated 1)
- MVP (major vault protein)
- MYBL2 (MYB proto-oncogene like 2)
- NOTCH2 (notch receptor 2)
- NOTCH3 (notch receptor 3)
- NRP1 (neuropilin 1)
- NUMB (NUMB endocytic adaptor protein)
- PLSCR1 (phospholipid scramblase 1)
- PSEN1 (presenilin 1)
- PTEN (phosphatase and tensin homolog)
- PTK2 (protein tyrosine kinase 2)
- RAD51 (RAD51 recombinase)
- RALBP1 (ralA binding protein 1)
- RBL1 (RB transcriptional corepressor like 1)
- RBL2 (RB transcriptional corepressor like 2)
- SKP2 (S-phase kinase associated protein 2)
- SMARCA4 (SWI/SNF related BAF chromatin remodeling complex subunit ATPase 4)
- STUB1 (STIP1 homology and U-box containing protein 1)
- TBP (TATA-box binding protein)
- TDG (thymine DNA glycosylase)
- TGFB1 (transforming growth factor beta 1)
- TRAF2 (TNF receptor associated factor 2)
- UBC (ubiquitin C)
- UBE2I (ubiquitin conjugating enzyme E2 I)
- VEGFA (vascular endothelial growth factor A)
- VEGFB (vascular endothelial growth factor B)
- VTN (vitronectin)
- XIAP (X-linked inhibitor of apoptosis)
- XRCC6 (X-ray repair cross complementing 6)
- YWHAE (tyrosine 3-monooxygenase/tryptophan 5-monooxygenase activation protein epsilon)

Study: PMC3091413
Link: https://pfocr.wikipathways.org/figures/PMC3091413__F7.html
